# Clear Cell Ovarian Carcinoma

Organism: Homo sapiens
Source: Enrichr library Elsevier Pathway Collection
Set type: genes taking part in a curated pathway
Resource: http://www.transgene.ru/disease-pathways/

Genes (81):
- ACTB (actin beta)
- ACTL6A (actin like 6A)
- ACTL6B (actin like 6B)
- AKT1 (AKT serine/threonine kinase 1)
- APAF1 (apoptotic peptidase activating factor 1)
- ARID1A (AT-rich interaction domain 1A)
- ARID1B (AT-rich interaction domain 1B)
- ATM (ATM serine/threonine kinase)
- BAD (BCL2 associated agonist of cell death)
- BAX (BCL2 associated X, apoptosis regulator)
- BCL2 (BCL2 apoptosis regulator)
- BCL2L1 (BCL2 like 1)
- BRAF (B-Raf proto-oncogene, serine/threonine kinase)
- BRCA1 (BRCA1 DNA repair associated)
- CASP3 (caspase 3)
- CASP9 (caspase 9)
- CDC20 (cell division cycle 20)
- CHEK1 (checkpoint kinase 1)
- CHEK2 (checkpoint kinase 2)
- CREB1 (cAMP responsive element binding protein 1)
- CREBBP (CREB binding lysine acetyltransferase)
- CTNNB1 (catenin beta 1)
- CYCS (cytochrome c, somatic)
- EP300 (EP300 lysine acetyltransferase)
- ESR1 (estrogen receptor 1)
- FBXO5 (F-box protein 5)
- FOS (Fos proto-oncogene, AP-1 transcription factor subunit)
- FOXO1 (forkhead box O1)
- FOXO3 (forkhead box O3)
- GAB1 (GRB2 associated binding protein 1)
- GRB2 (growth factor receptor bound protein 2)
- GSK3B (glycogen synthase kinase 3 beta)
- HGF (hepatocyte growth factor)
- HIF1A (hypoxia inducible factor 1 subunit alpha)
- HRAS (HRas proto-oncogene, GTPase)
- JAK1 (Janus kinase 1)
- JAK2 (Janus kinase 2)
- JUN (Jun proto-oncogene, AP-1 transcription factor subunit)
- KRAS (KRas proto-oncogene, GTPase)
- LEF1 (lymphoid enhancer binding factor 1)
- MAP2K1 (mitogen-activated protein kinase kinase 1)
- MAP2K2 (mitogen-activated protein kinase kinase 2)
- MAP2K3 (mitogen-activated protein kinase kinase 3)
- MAP2K4 (mitogen-activated protein kinase kinase 4)
- MAP3K5 (mitogen-activated protein kinase kinase kinase 5)
- MAPK1 (mitogen-activated protein kinase 1)
- MAPK10 (mitogen-activated protein kinase 10)
- MAPK3 (mitogen-activated protein kinase 3)
- MAPK8 (mitogen-activated protein kinase 8)
- MAPK9 (mitogen-activated protein kinase 9)
- MDM2 (MDM2 proto-oncogene)
- MET (MET proto-oncogene, receptor tyrosine kinase)
- MTOR (mechanistic target of rapamycin kinase)
- MYC (MYC proto-oncogene, bHLH transcription factor)
- NCOA1 (nuclear receptor coactivator 1)
- NCOA3 (nuclear receptor coactivator 3)
- PDGFA (platelet derived growth factor subunit A)
- PDGFB (platelet derived growth factor subunit B)
- PDGFC (platelet derived growth factor C)
- PDGFD (platelet derived growth factor D)
- PDGFRA (platelet derived growth factor receptor alpha)
- PDGFRB (platelet derived growth factor receptor beta)
- PDPK1 (3-phosphoinositide dependent protein kinase 1)
- PIK3CA (phosphatidylinositol-4,5-bisphosphate 3-kinase catalytic subunit alpha)
- PIK3R1 (phosphoinositide-3-kinase regulatory subunit 1)
- PPM1D (protein phosphatase, Mg2+/Mn2+ dependent 1D)
- PTEN (phosphatase and tensin homolog)
- SHC1 (SHC adaptor protein 1)
- SMARCA4 (SWI/SNF related BAF chromatin remodeling complex subunit ATPase 4)
- SMARCB1 (SWI/SNF related BAF chromatin remodeling complex subunit B1)
- SMARCC1 (SWI/SNF related BAF chromatin remodeling complex subunit C1)
- SMARCC2 (SWI/SNF related BAF chromatin remodeling complex subunit C2)
- SMARCD1 (SWI/SNF related BAF chromatin remodeling complex subunit D1)
- SMARCD2 (SWI/SNF related BAF chromatin remodeling complex subunit D2)
- SMARCD3 (SWI/SNF related BAF chromatin remodeling complex subunit D3)
- SOS1 (SOS Ras/Rac guanine nucleotide exchange factor 1)
- SRC (SRC proto-oncogene, non-receptor tyrosine kinase)
- STAT3 (signal transducer and activator of transcription 3)
- STAT5A (signal transducer and activator of transcription 5A)
- TCF4 (transcription factor 4)
- TP53 (tumor protein p53)
